Organism: Mus musculus
Source: Gene Ontology annotations
Aspect: molecular function
Evidence codes: IBA biological aspect of ancestor; IDA direct assay; IEA electronic annotation; IPI physical interaction; ISO sequence orthology; ISS sequence or structural similarity

Genes annotated directly (23):
- Socs5 (suppressor of cytokine signaling 5): enables, IPI with Egfr (has input Egfr) PMID:15695332
- Grap (GRB2-related adaptor protein): enables, IBA
- Hbegf: enables, IDA PMID:1840698; IBA; ISO; IEA
- Vav3 (vav guanine nucleotide exchange factor 3): enables, IPI with Egfr (has input Egfr) PMID:15728722
- Plscr1 (phospholipid scramblase 1): enables, ISS; ISO
- Lingo1 (leucine rich repeat and Ig domain containing 1): enables, IPI with Egfr (occurs in midbrain; has input Egfr) PMID:17726113; IBA
- Sla (src-like adaptor): enables, IBA
- Ms4a1 (membrane-spanning 4-domains, subfamily A, member 1): enables, ISO; IEA
- Ccdc88a (coiled coil domain containing 88A): enables, ISS; IEA; ISO
- Fer (FER tyrosine kinase): enables, ISS; IEA; ISO
- Tgfa: enables, ISO; ISS; IBA; IEA
- Epgn (epithelial mitogen): enables, IBA; IEA; ISO
- Itga5 (integrin alpha 5 (fibronectin receptor alpha)): enables, ISO; IEA
- Rnf126 (ring finger protein 126): enables, IPI with UniProtKB:P00533 PMID:23418353
- Efemp1: enables, ISS; IEA; ISO
- Egf: enables, IDA PMID:6315706; IDA PMID:7678348; ISO; IEA
- Erbb4 (erb-b2 receptor tyrosine kinase 4): enables, IBA; IEA; ISO
- Vav2 (vav guanine nucleotide exchange factor 2): enables, IPI with Egfr (has input Egfr) PMID:15728722
- Btc: enables, IBA; ISO
- Sos1 (SOS Ras/Rac guanine nucleotide exchange factor 1): enables, ISO; IEA
- Areg (amphiregulin): enables, IBA; ISO; IEA
- Grb2: enables, IBA; ISO; IEA
- Ereg (epiregulin): enables, IDA PMID:7706296; IBA

Genes annotated directly: enables, ISO (10):
- Atxn2 (ataxin 2)
- Cd44 (CD44 antigen)
- Nrg2 (neuregulin 2)
- Pigr (polymeric immunoglobulin receptor)
- Plscr1l1 (phospholipid scramblase 1 like 1)
- Plscr2 (phospholipid scramblase 2)
- Shc1 (src homology 2 domain-containing transforming protein C1)
- Snx1 (sorting nexin 1)
- Tnk2 (tyrosine kinase, non-receptor, 2)
- Yes1 (YES proto-oncogene 1, Src family tyrosine kinase)

Genes annotated directly: enables, IEA; ISO (7):
- Cnot9 (CCR4-NOT transcription complex, subunit 9)
- Sack1b (scaffolding CK1 anchoring protein B)
- Cblc (Cbl proto-oncogene c)
- Snx2 (sorting nexin 2)
- Snx4 (sorting nexin 4)
- Arf4 (ARF GTPase 4)
- Agr2 (anterior gradient 2)

GO term: epidermal growth factor receptor binding
Binding to an epidermal growth factor receptor.
Identifier: GO:0005154
Synonyms: EGF receptor binding; EGFR binding; TGF-alpha receptor binding; TGFalpha receptor binding; transforming growth factor alpha receptor binding
Parent terms: is a growth factor receptor binding
